Organism: Homo sapiens
Source: ChEA3 tissue library, upper GI
Content: genes co-expressed with the factor in samples of this tissue

Co-expressed genes (300):
SMIM20, GRM2, RP11-307P22.1, GOLGA6L7, NKX2-1, PPIAL4G, RAC1P1, RP11-416H1.1, RP11-814E24.1, TPT1P1, LIN28A, TMEM116, MROH7, RP1-97D16.1, TUBG1P, PARP16, ZNF280C, RP5-1107A17.2, THSD7B, ADAM18, LOXHD1, SNX27, FAM120C, CYP2T1P, RPL22P11,
FOXI2, LTBP4, DCDC2B, INSYN2A, RPL7AP14, RP11-136C24.3, TMA7, MRPL48, ZMYM3, MRPS31, ACTN3, GAPDHP2, RNF181, NANOGNBP3, RASGRP3, AC021106.1, NUPR1, PGPEP1, UNC93B6, BTBD19, NPM1P8, RMND1, ARMCX4, HOXB13, WDR83,
NOTCH2P1, IMMP1L, UQCC2, RPL34, PCDH18, UBE3D, GUCY2F, BORCS7-ASMT, TXN, ATG12, CRYGD, PNKDP1, CPXM1, ATP6AP2, RPL24, RPL12P38, P3H1, PRRT1, PLAG1, SCN1A, CLYBL, RTL8C, PRMT8, QPRT, ACYP2,
COMMD3, AC073065.3, NPM1P46, AKIP1, RP11-415K20.1, SPATA33, CLEC11A, NPM1P21, EN2, SYDE1, FBXO17, RAB23, RPL30, FLRT2, SORCS2, RNFT2, EIF1B, AC008565.1, WNT2B, PYURF, RP11-883G10.1, GTF2IRD2, MFAP4, NPAS3, FBXW10,
HMGB3P20, RARRES2, TOMM7, STX18, NLRP8, USP26, MT-CO3, SUB1, RPL28, SHISA3, CTCFL, RPL38, EDF1, CIAO2B, DAPK2, RFTN2, CYP20A1, RPL18, STRC, PTBP2, AHI1, RGS14, BEX3, ENPP2, NDUFA5,
ZNF583, LAMTOR5, MMP23B, RP11-687F6.4, CPN2, ST6GAL2, RPLP2, PLD3, CFAP68, CWC27, STX2, POLR2J, RPL32, NAP1L1, RNF170, COL21A1, KCNJ14, EIF5B, L1TD1, POU3F1, RP11-90D4.4, RASA4B, BTF3, ZNF226, CCDC106,
RASL10B, AC013439.4, ARL5C, FFAR1, MN1, CIRSR, CA5A, RP11-864G5.1, CCDC60, CFAP300, POGZ, MCRIP1, LMO4, RPS28, CMC2, HOOK1, OPRD1, ENPP7P8, SNRPE, KCNJ6, HLA-V, NUDT17, WBP4, RPL36, PCDHB16,
RP11-208P4.1, HSPB6, RPLP0P2, NCKAP5, HMGN3, ARL6, ZNF503, IDH3G, CLEC2D, LEPROTL1, KANK3, RSPO1, RNF7, RPS13, RPLP1, NKAIN4, TERF1, MRPS14, PMP22, SEC61B, PRDM6, MTRNR2L12, CPQ, AC073333.1, ZNF529,
RPL14, LRRC49, SLITRK6, TSGA10, RPS6KA5, AC012314.1, AC012314.2, AC012314.3, AC012314.4, AC012314.5, AC012314.6, XKR9, PCDHB7, NOL11, RWDD1, RPS27, RP11-468E2.4, SARNP, CTD-2192J16.15, MRPS18C, MCMDC2, CLK4, GTF2H2, OR8B1P, SLC15A4,
TNR, MT-ND3, CENATAC, VPS28, SYCP3, SEC22A, DHFR2, RP11-270M14.1, UBALD2, BCAS2, TMEM126A, RPS16, RP11-446P9.1, TMEM258, MARCHF5, RP11-372E1.1, NDUFAF3, ZNF585B, PDE6A, RP11-492M23.2, LSM7, FKBP1C, RP11-359H18.2, ABT1, NREP,
CATIP, NDUFS4, SYP, GAL3ST4, HMGN2P46, SLC27A1, CFAP74, DOCK8-AS1, ZNF626, RPAIN, HMGN1, RPS10P2, RPL10P5, SNRPD1, SNRPC, APOBEC3G, FAAP24, ISL2, ATP5ME, HMGB1P24, CABP1, CYYR1, OLA1P3, OST4, DDT,
RP11-1396O13.1, CNTFR, RPL5P31, SPARC, RP11-640N20.6, RP11-115N12.1, CD226, RP11-713C19.2, KNOP1, RPS19, ZNF891, NDUFB7, CCDC8, ZBP1, CACNG2, CCDC74A, FYB2, MORN1, RP11-715I4.1, ZNF813, RPS12, RPS25, ORC4, RP3-507I15.1, C1QTNF3

Transcription factor: ZNF677 (zinc finger protein 677)
